hypochromic microcytic anemia
Rattus norvegicus, Rat Genome Database disease ontology annotations

A microcytic anemia characterized by paler than normal blood cells.

Identifier: DOID:0050642
Parent terms: is a microcytic anemia; is a hypochromic anemia
Child terms with annotated genes: sideroblastic anemia 1 (1); iron deficiency anemia (40); Hypochromic Microcytic Anemia with Iron Overload (2)
Evidence codes: ISO sequence orthology

Genes annotated directly (6):
- Cul4b (cullin 4B): ISO from ClinVar PMID:25741868
- Irx5 (iroquois homeobox 5): ISO from CTD PMID:22581230
- Slc29a3 (solute carrier family 29 member 3): ISO from ClinVar PMID:18940313
- Tf (transferrin): ISO from CTD PMID:11110675
- Tfrc (transferrin receptor): ISO PMID:18552213
- Tnf (tumor necrosis factor): ISO PMID:18205195

Further genes annotated to more specific terms (39):
Slc11a2, Kras, Alas2, C1qa, Gpx1, Unc93b1, Fn1, Pten, Sox5, Hamp, Cryba1, Crp, Cdk13, Hcfc1, Lrp2, Mpo, Itga2, Sod1, Mb, Gsr, Pla2g6, Ireb2, Col17a1, Gldc, Kat5,
Cst3, Atp7a, Il6, Tmprss6, Gnb2, Hp, Steap3, Rnu6atac, Slc4a1, Hfe, F7, Pon1, App, Echs1
